# FOXC1 (forkhead box C1)

Organism: Homo sapiens
Source: ChEA3 tissue library, skin
Content: genes co-expressed with the factor in samples of this tissue

Co-expressed genes (300):
POU4F1, RHOXF1P3, HEY1, LBX1, HMX1, SPDYC, E2F6P4, CDX2, RP6-24A23.6, BARHL2, MNX1, RP11-345F18.1, AMOT, HOXB9, HES4, NKX2-5, ZNF703, ZNF768, RADX, IRS4, ZNF503, SHISA8, HOXD13, CSNK1E, PRDM13,
CRYGD, RPS2, PDX1, GBX1, RPS4X, SPINK2, ALKAL1, GATA4, H1-0, GPC5, P2RX2, HOXA5, UTS2R, NUP62CL, HAND1, ATF4, CBY2, NKX2-3, BCOR, CEBPG, CLEC4F, SESN2, CYP4F32P, CALCB, FOXRED2,
IGLVIVOR22-1, KRT75, RPRM, NKX3-2, PDIA2, SLAIN1, RHOXF1P1, DHFR, SCML1, INSIG1, CSPG5, GDI1, RNF187, ESX1, CIMAP1D, HMGN1, C1orf35, HEBP2, SOWAHA, BEX2, RNF40, RASGEF1C, ALDH5A1, ZCCHC12, USP1,
TM7SF2, RP11-712B9.5, CRHR1, RPL39, DOCK3, TAS2R2, EXO1, MAPK8IP2, SMIM45, SLC9A2, PLS3, ABCC8, SDCBP2, PRR14, FUZ, URAD, CKB, PRRT4, TSC22D3, PARP1, ISYNA1, EMD, FAAH2, EMILIN3, DMRT3,
TNMD, RP11-441M10.1, NTMT2, SNAP91, CARD18, EPHA7, CDC25A, GPR27, SDE2, SPINK5, CDC7, CALY, LRFN1, CTD-3018O17.5, GSTM3P1, C19orf81, NKX2-2, RP11-178C3.6, C1QL4, PYCR2, PPP1R8, SLC25A23, RIPPLY2, CDT1, NT5C1A,
AC140076.1, SEPHS2, ATF3, RP11-524O24.2, RNF138, RP11-350O14.18, OR4C5, ATP6AP1, CBX4, CDKN2B, FAM50A, EMX1, PNLIPRP3, CHCHD4P4, SGK2, PMAIP1, RBM11, MATCAP2, TUBBP5, AP000936.1, USP2, HOXC13, KRT23, RPS24, MTRF1L,
YBX3, RPL4, TLCD4, DADB-110M10.7, XXBAC-BPG32J3.19, RPRD1A, FAM199X, H2BW1, IFRD1, ADIPOR1, BP-2171C21.4, CYP2C18, AGPAT3, RPL7L1, ALG1L10P, RP11-40C6.2, NUP133, RP11-2C24.9, ABHD5, MST1, LRP11, TUBB8B, ATPAF1, RP11-466H18.1, AC254560.1,
VHL, JUN, RPL36A, HELT, OR52V1P, BSDC1, CREG1, RPL37P25, CDC34, HOXD10, KRT79, ANKRD22, TMPRSS13, COX5A, ABCD3, MUC15, CCDC117, TMPRSS11E, DGAT2L6, YARS1, MDK, ELOVL3, HAO2, ARRDC4, GRHL1,
ARF1, AGAP3, TOMM20, BRD2, PVALB, ATP6V0E2, RP11-3B12.4, SMTNL2, RP11-676B18.2, TUT7, SETD1A, ELOVL4, MAZ, KCNJ4, CDK16, MPI, IVL, RAC3, CDS1, POLG, KRT80, CWH43, RPL26, RNF39, SEC14L6,
CDKN2A, PIM3, ADCK2, ZNF664, NLRP10, COCH, ABCA3, ACADVL, PYGL, DIS3, RAET1L, ACADM, SGSM3, FBXL21P, RPL14, FLT4, ST13, FBXL3, GSC, POLH, THRSP, HBQ1, PCSK1N, XBP1, ASB12,
DGAT2, ANKRD19P, BUD13P1, TMUB1, ZNF777, EPS8L1, WIPI2, MYO5B, PNMA8A, CLDN1, SLCO6A1, AADACL3, ZBTB7A, TMLHE, EEF2, WWC1, HSPA4L, EEF1G, SOWAHB, FOXN4, LARP1B, KIAA1191, ACSL1, DUS1L, LRRC75B,
DAPP1, ACSBG1, COQ8A, MXD3, C2orf72, PSORS1C1, PAN2, TRMT2A, NKX2-4, TMEM86A, SPNS2, AGER, DEAF1, OTUB2, KRT6B, CMTM8, NOXA1, RP13-346H10.2, ACAD9, REP15, ZBTB9, GLA, ADAMTS13, LYPD5, ATP12A
